Gene list: NCIH716 LARGE INTESTINE TenPx36
Species: Homo sapiens
Database: Enrichr library CCLE Proteomics 2020
Set type: proteins with high abundance in a cell line or tissue by mass spectrometry
Resource: https://portals.broadinstitute.org/ccle

Genes (955):
A1CF, A2ML1, AAMDC, ABCB1, ABLIM1, ABLIM2, ACBD7, ACOT1, ACP1, ACTL6B, AFF1, AFTPH, AGAP3, AGL, AGR2, AGR3, AHDC1, AIMP1, AK1, AKAP9, AKR1C3, AKR1C4, AKR1D1, AKR7A2, AKR7A3,
AKT1, ALKBH3, ALMS1, AMBP, AMMECR1, AMOT, ANG, ANKRA2, ANKRD16, ANKRD50, ANKS4B, ANLN, ANXA10, ANXA13, APC, APIP, APLP1, APOA4, APOC2, APOM, AQP3, ARFGAP1, ARFGEF3, ARHGAP18, ARHGAP19,
ARHGAP32, ARHGAP5, ARHGEF10L, ARHGEF4, ARL4C, ARL5A, ARMC5, ARRB2, ARSB, ARSI, ARX, ASB13, ASPM, ASRGL1, ATF2, ATF6, ATF7, ATG2A, ATG2B, ATN1, ATP1A2, ATP5IF1, ATP6AP2, ATP6V1G2, ATXN2L,
AURKA, AZI2, B3GNT1, BAIAP2L2, BCL11A, BCL7C, BCL9, BEND7, BGN, BHMT, BIRC5, BKGD, BRCA2, BRSK2, BZW2, C12orf57, C14orf119, C14orf93, C15orf40, C16orf96, C18orf32, C19orf12, C1orf174, C1orf198, C1orf53,
C2orf68, C3orf38, C5orf24, C7, C9orf78, CACNA2D2, CALB1, CAMK2B, CAMK2D, CAMK4, CAMLG, CAPN15, CARHSP1, CARMIL2, CAST, CBARP, CBFA2T3, CBLB, CBX3, CBX5, CCDC15, CCDC28A, CCDC28B, CCDC85B, CCDC85C,
CCN3, CCNA2, CCNB1, CCNB2, CCRL2, CD248, CD2BP2, CD36, CDCA3, CDH17, CDH8, CDIP1, CENPT, CEP170B, CFDP1, CFL2, CGRRF1, CHCHD2, CHD7, CHD9, CHGA, CHGB, CHMP5, CHN1, CHTF18,
CHTF8, CIAPIN1, CISD2, CIT, CKB, CKM, CKMT1A, CKS1B, CKS2, CLASRP, CLDN11, CLDN12, CLEC2D, CLRN3, CMC4, CMPK1, CNOT6L, CNPY2, COBL, COL14A1, COL3A1, COL9A3, COMMD3-BMI1, COMP, CORO2B,
COXFA4L2, CPE, CPLX1, CPLX2, CRACD, CRACR2B, CREB1, CRIP2, CRIPT, CRMP1, CROCC, CRTC1, CRTC3, CRY1, CST3, CST5, CUEDC2, CWC27, CXXC4, CXXC5, CYP2S1, CYRIA, CYTL1, CZIB, DACH1,
DAP, DBNDD1, DBP, DCP1A, DCTN2, DDAH2, DENND4B, DENND5A, DGKD, DHRS4, DISC1, DISP1, DLGAP5, DLL3, DLX1, DMBT1, DMTN, DMXL2, DNAH6, DNAH9, DNAJA1, DNAJA2, DNAJB9, DNAJC12, DNM1,
DNM2, DROSHA, DUSP19, E4F1, ECT2, EDC3, EEF1A2, EEF2K, EHBP1, EIF2AK1, EIF4B, EIF5A2, EIPR1, ELAPOR1, ELF2, ELK1, ELN, EMC4, EML4, ENO2, ENO3, ENPP3, ENTPD1, EPOP, EPS8,
ETAA1, ETFA, ETV5, F10, F13A1, F5, FAAP20, FAHD2A, FAM13A, FAM171A1, FAM174A, FAM177A1, FAM204A, FAM219A, FAM222B, FAM53B, FARSB, FBRSL1, FBXO17, FBXO5, FCGBP, FERMT3, FGA, FGFR1, FGFR2,
FGL1, FHIP1B, FKBP3, FKBP7, FLYWCH2, FMR1, FNBP1L, FOXA1, FOXA2, FOXJ2, FOXJ3, FOXK1, FOXM1, FOXO3, FOXP4, FSD1L, FSTL5, FUBP1, FZR1, GAB1, GALK2, GALNT8, GAS2, GCFC2, GCG,
GCHFR, GCNT1, GEMIN2, GEN1, GFI1, GGT7, GIMAP4, GLCCI1, GLI4, GLRX5, GMFB, GMNN, GNAI1, GNAO1, GNG2, GNPTG, GOLIM4, GPALPP1, GPATCH11, GPATCH2, GPATCH2L, GPHN, GPRIN1, GPRIN3, GPX3,
GRIPAP1, GSE1, GSPT1, GSTA2, GSTA5, GTF3A, GTSE1, GUK1, GZF1, HABP2, HAGH, HAPLN1, HBA1, HDGFL3, HEATR3, HEATR5B, HENMT1, HEPHL1, HEXIM2, HINT1, HIRIP3, HK2, HMCES, HMG20A, HMGB1,
HMGB3, HMGCS2, HMGN5, HNF1A, HOXA11, HOXA13, HOXB7, HOXB8, HOXD9, HPCA, HPCAL4, HPDL, HSD17B10, HSPA1L, HSPA2, HSPA4L, HSPA6, HSPB1, HYI, IAH1, IDS, IER5, IGFBP2, IGLC2, IKZF5,
IL4R, INA, INPP4A, IPMK, IREB2, IRF2BP1, IRF2BPL, ISL2, ITFG1, ITGA1, ITGA7, ITM2A, JAG2, JPT2, KBTBD4, KCTD9, KHDRBS1, KHDRBS3, KHK, KIAA0586, KIAA1143, KIAA1614, KIF11, KIF2C, KIT,
KLF16, KLF3, KLF5, KLHDC7A, KNG1, KNL1, KPTN, KRCC1, LARP1B, LARP4B, LATS1, LCMT2, LDAH, LDB3, LGALSL, LIAT1, LIN54, LNX2, LPL, LRATD2, LRFN1, LSM14B, LSM5, LSM7, LTBP4,
LUM, LVRN, LYSMD1, LZIC, MACIR, MAGED2, MAGI3, MAML1, MAML3, MANF, MAOB, MAP2, MAP4, MAP7, MAP7D2, MAP7D3, MAPKBP1, MAPT, MARCKS, MARCKSL1, MASP1, MASTL, MATN2, MAZ, MBD6,
MBLAC1, MBNL1, MCFD2, MCRIP1, MDC1, MDK, MDP1, METAP2, METTL26, MGP, MIF, MIS18A, MIS18BP1, MKNK2, MLLT10, MMACHC, MMP11, MMRN2, MND1, MNDA, MNX1, MOCS2, MORF4L2, MPC2, MPHOSPH9,
MRGBP, MRTFB, MS4A1, MSH6, MSRB2, MT-ATP6, MTCL3, MTFR1L, MTHFD1, MTMR3, MTSS1, MTSS2, MTURN, MUC13, MUTYH, MYBL2, MYSM1, MYT1, NANP, NAPB, NBL1, NCALD, NCAM1, NCF2, NCKAP5L,
NCOA1, NCOA6, NCR3LG1, NDE1, NDEL1, NDN, NDRG1, NDRG2, NDUFB9, NDUFS4, NEDD8-MDP1, NEK1, NELFE, NET1, NFASC, NFATC4, NFYA, NHEJ1, NHERF2, NHS, NOAZFP, NOL3, NOL4, NOS3, NPNT,
NRM, NSMCE2, NSUN6, NT5C3A, NTAN1, NTNG1, NTPCR, NUBP1, NUBP2, NUCKS1, NUDT15, NUDT5, NUDT9, NUS1, NUSAP1, NUTF2, OGN, OLFM1, OLFM3, OLFML2B, OPHN1, OPTN, ORC6, ORMDL1, OSER1,
OTUD5, OXLD1, P4HA1, PABIR1, PABIR2, PAM, PARD3, PAX7, PBLD, PBX1, PCBP1, PCDH12, PCDH20, PCDH9, PCDHA13, PCDHGA11, PCDHGB3, PCDHGB5, PCDHGB7, PCK1, PCLAF, PCLO, PCMT1, PCOLCE, PCSK1,
PCSK6, PCSK9, PDCD7, PDE4DIP, PDGFC, PDIA2, PDIA3, PDLIM3, PDLIM5, PEBP1, PEDS1, PELI2, PFDN5, PFDN6, PFKM, PGAP4, PGBD3, PGK1, PGP, PGRMC1, PHACTR4, PHC2, PHOSPHO1, PHYHIPL, PIM2,
PIMREG, PIN1, PIP4K2B, PIR, PITX1, PITX2, PJA1, PJA2, PKD1, PKIG, PKNOX1, PLA2G2D, PLA2G4A, PLCH1, PLCL2, PLK1, PMAIP1, PMM2, PNMA8A, POLE4, POLR1D, POLR2M, POLR3G, POMP, POSTN,
POU2AF1, POU2F1, POU3F2, PPCDC, PPIA, PPIP5K1, PPM1A, PPM1L, PPP1R3F, PQBP1, PRADC1, PRC1, PRDX4, PRG4, PRKAB1, PRKCA, PRKG1, PRKRA, PROCR, PRPF18, PRPH, PRPS1, PRPS2, PRRC2B, PRRC2C,
PRRX2, PRTFDC1, PRXL2A, PSMD4, PSME3IP1, PSRC1, PSTPIP1, PTBP2, PTGR2, PTMS, PTRHD1, PTTG1, QPRT, R3HDM2, RAB3GAP1, RAD51, RAD51AP1, RAE1, RALGAPB, RAP1GAP, RAP1GAP2, RAP2A, RASA4, RASEF, RBAK,
RBFOX2, RBM3, RBP4, RCHY1, RELL1, RENBP, REPIN1, RERE, RFX3, RFX7, RHOH, RIMKLB, RMND5B, RNF220, ROCK2, ROGDI, RP9, RPA3, RPAP2, RPE, RPL29, RPL30, RSRC2, RTBDN, RTEL1,
RTF2, RWDD4, RXRB, RYBP, S100P, SALL2, SAMD11, SAPCD2, SARS1, SASH1, SASS6, SBDS, SBSPON, SCAPER, SCG2, SCG3, SCGN, SCHIP1, SEC11C, SELENBP1, SELL, SEMA5B, SEMA6A, SENP8, SEPHS1,
SERBP1, SERF2, SESN1, SETBP1, SETD7, SEZ6L, SEZ6L2, SF1, SGO2, SH3BGRL3, SH3GL1, SH3GL3, SH3RF1, SHARPIN, SHF, SI, SIGMAR1, SIPA1L2, SIT1, SIX4, SKA3, SKP2, SLAIN1, SLC15A1, SLC2A4RG,
SLC2A8, SLC4A10, SLC4A1AP, SMAD9, SMARCAD1, SMN1, SMTN, SMUG1, SNCA, SND1, SNUPN, SNX29P2, SOS2, SOSTDC1, SOX13, SP4, SPATA2, SPATA33, SPIN2B, SPIN4, SPOCK2, SPON1, SPON2, SQLE, SRP19,
SRPX, SS18L1, SSBP3, SSBP4, SST, STAM, STAP1, STARD4, STK38L, STMN1, STMN2, STMN3, STN1, STX1A, STX2, STXBP1, STXBP5, STYK1, SULT1E1, SVBP, SYAP1, SYNPO2, SYP, SYT1, SZRD1,
TACC3, TAF6, TAF9B, TAGLN3, TBC1D24, TBCA, TBCB, TBPL1, TCAF1, TCEAL1, TCEAL4, TCEAL8, TCF12, TDG, TEDC2, TEF, TES, TFDP1, TFE3, TFEB, TFPI, TFPT, THBS4, THTPA, THUMPD1,
TIMP1, TIPIN, TJAP1, TMEFF1, TMEM263, TMT1B, TNFRSF11B, TNRC6A, TNRC6C, TOLLIP, TOM1L1, TOM1L2, TOMM34, TOX, TPD52, TPD52L2, TPI1, TPM1, TPPP, TPPP3, TPST1, TPX2, TRIB1, TRIM46, TRIM9,
TRIQK, TRMT13, TRNAU1AP, TROAP, TSC22D2, TTL, TTLL4, TUBA4A, TUBB1, TUBB2B, TYRO3, UBALD1, UBAP1, UBAP2, UBAP2L, UBE2C, UBE2D4, UBE2F, UBE2T, UBFD1, UBN2, UBQLN2, UBR7, UNC13A, UNC13B,
UNKL, UPF3B, USP27X, USP38, USP7, VAPB, VBP1, VCPKMT, VEGFA, VEZF1, VGF, VGLL4, VPS50, VPS72, VRK1, VSNL1, VSTM2L, VTN, VWA5B2, VWDE, WAC, WASH2P, WASHC2A, WASHC2C, WASHC5,
WASL, WBP4, WDHD1, WDR45, WIPF2, WNT10A, YAF2, YBX1, YLPM1, YTHDF1, ZC3H8, ZC4H2, ZCCHC2, ZCCHC24, ZEB1, ZFAND3, ZFAND6, ZFP3, ZFP36L1, ZFP37, ZFP62, ZFPM1, ZFYVE19, ZKSCAN2, ZKSCAN3,
ZMAT5, ZNF142, ZNF16, ZNF213, ZNF219, ZNF227, ZNF275, ZNF3, ZNF385B, ZNF395, ZNF410, ZNF419, ZNF436, ZNF467, ZNF503, ZNF513, ZNF544, ZNF580, ZNF609, ZNF623, ZNF629, ZNF688, ZNF76, ZNF768, ZNF836,
ZNF93, ZNRF1, ZNRF2, ZSWIM3, ZZZ3
